Organism: Homo sapiens
Source: Harmonizome dataset HPO Gene-Disease Associations
Set type: phenotype
Association: gene-phenotype associations by mapping disease genes to disease phenotypes
Measurement: association by data aggregation

Genes (113):
ABCA1, ACADS, ACTA1, ADA2, ADCY5, AGRN, ALS2, AMER1, ANKH, ANO5, AP4E1, ASAH1, ATP1A3, BAG3, BIN1, BMS1, CAPN3, CC2D1A, CHD7, CHKB, CHRNB1, CHRNE, CLCF1, CLCN7, COL6A1,
COL6A2, COL6A3, CRLF1, DCTN1, DES, DMPK, DNA2, DNM2, DOK7, DPM2, EYA1, FKRP, GAN, GFPT1, GJA1, GJC2, GMPPB, HOXB1, KDM5C, LARGE1, LRP4, LRP5, MECP2, MEGF10, MGME1,
MTM1, MTMR2, MTRFR, MUSK, MYH7, NEB, NF2, NOD2, PABPN1, PEX1, PEX10, PEX11B, PEX12, PEX13, PEX14, PEX16, PEX19, PEX2, PEX26, PEX3, PEX5, PEX6, POLG, POLG2, POMT1,
POMT2, PPP2R2B, PRKCG, PTDSS1, RAPSN, RYR1, SALL4, SELENON, SEMA3E, SH3TC2, SIX1, SIX5, SLC12A6, SLC25A4, SLC52A2, SLC52A3, SLC6A8, SMCHD1, SOST, SPEG, SPTBN2, STAC3, SUCLA2, TAFAZZIN, TCIRG1,
TGFB1, TK2, TNFSF11, TPM2, TPM3, TRIM32, TRPV4, TTN, TUBB3, UBA1, VCP, VPS13B, ZC4H2

Gene list: abnormality of facial musculature
An anomaly of a muscle that is innervated by the facial nerve (the seventh cranial nerve). (Human Phenotype Ontology, HP_0000301)
Link: http://compbio.charite.de/hpoweb/showterm?id=HP:0000301
